Factor: NELFE (negative elongation factor complex member E)
Organism: Homo sapiens
Source: GTRD 20.06 (part 3 of 7)
Method: at least one ChIP-seq meta-cluster of the factor in the promoter, -1000 to +100 bp from the transcription start site

Bound genes, continued:
UCP2, CPAMD8, TMEM43, NREP, RN7SL260P, IPO7, TMEM221, ZNF25-DT, NELL2, PPP2R5B, SNIP1, TPST1, SNORA13, ZBTB35, ENSG00000244619, KCNH6, C1GALT1C1L, CALM2, SF3B4, DCLRE1A, HRCT1, ZNF561, DTD2, PKIG, B4GALNT3,
RASA1, CGRRF1, LTO1, PM20D2, CUEDC1, SLC23A1, LINC02530, ZNF672, PHOSPHO2, TRIDDENT, ABCB9, APCDD1L-DT, LRRC2, ENSG00000275613, CDH18-AS1, LINC01623, VWA8-AS1, DHX57, AC009088.3, ARL2, NEK8, B4GALT6, PSMB3, RBIS, SNORD115-4,
KIF1B, SCAF11, ADD3, WNT5A, PAPLN, COL4A6, NSDHL, C2CD2L, BTN2A3P, PPP6R3, SULT4A1, BST2, CEBPZOS, GNG5, CWC27, ZNF790, ZNF438, S1PR1, SNHG16, RPL26L1, MRPS18A, STAG3L3, H4C3, FGF14-IT1, SNRPB2,
EXO5, MIR223HG, ENSG00000267185, ENSG00000259755, TNFAIP1, ENSG00000255513, TESK1, TCERG1, RABEP2, ENSG00000248448, PAXBP1-AS1, SLC10A3, SCLY, AGAP1, ARMC8, CR1, BRMS1L, SDHAP4, ENSG00000280359, KCTD2, UNC5A, NAV2, STUB1, SPATA1, PPRC1,
MADCAM1, P2RY2, LINC02914, ZBTB21, CCDC59, CDON, ZNF83, UCK2, SCHLAP1, UHRF1, LRRC74B, RPL23AP7, EIF2D, CCDC66, AP003900.1, ARFGAP3, TRIM14, EIF1, PARP10, AL157414.1, TRMT9B, COQ8B, DLX2, DCPH1, RNU6-662P,
MIR449C, MST1R, DOCK8, TMEM39A, RNU6-103P, HSP90B1, USP40, MIR3928, POLR2B, RHOT2, DZANK1, ICA1, MCM2, DR1, ANAPC2, ENSG00000252839, ENSG00000254680, SH3KBP1, HOXB9, PALS1, MAP1LC3B, CTNNB1, MAPK8IP1, ACOX1, CDKL3,
SEPTIN4-AS1, LINC02980, TLE2, TMT1B, TENT5B, ENSG00000255193, AL355075.2, EMG1-1, CLPB, FSIP1, CIRSR, UNG, ITGB8-AS1, C1QTNF1-AS1, RHOBTB3, RNA5SP243, SCARNA17, BBS7-DT, DHODH, MVB12A, MAT2A, ANTXR2, CACNA1S, LINC02577, ENSG00000258539,
WFS1, NAA60, KNSTRN, SCAI, PRKD3-DT, FBXO41, LINC01779, PRMT2IP, ERCC8, ANO6, ZNF528-AS1, MIR619, ZNF426, AC005523.2, MOB3C, RNF141, HSD17B1-AS1, NAA50P2, AL137060.3, SPATA13, PARD6G, ENSG00000229273, ENSG00000250159, HSD17B12, FERRY3,
CUL3, ERCC3, AL031710.2, RBM34, NINJ2, BEX3, AC092667.1, MYO16, LOC100288637, SCAND3-AS1, A1BG, UQCC1, PER1, UBR5, HCG15, ENSG00000277444, PSPN, ELOB, ZHX3, MNT, TRIM59-IFT80, FRA10AC1, TTC36-AS1, MRPL3, GALNTL6,
AC233992.3, UGCG, UPF3B, HADHAP1, RELN, ZW10, ENSG00000278020, AP004609.3, LINC00868, TSPAN6, TMT1A, TMEM41A, XXYLT1, MCM3AP-AS1, CCDC191, ENSG00000216331, FEZF1, CASD1, CFB, AC090826.2, LOC105371430, MRPS28, BLVRB, TOP1, FAM169BP,
RNU6-179P, DGKG, FMNL1, TAB3, FLII, STPG4, FLVCR2, ZYG11B, MAN2B2, SORBS1, GRM4, AC110285.5, RPA2, ABRACL, ENSG00000266885, NSFL1C, ECPAS, RN7SL167P, ENSG00000270587, NDUFC1, ENSG00000257489, MTNAP1, ADAR, ENSG00000223475, ADAMTS1,
GCA, ENSG00000270593, PTEN, GPR153, STAG2, CCT3, MYO18A, C4orf50, CNGA1, GOSR1, RREB1, RN7SKP276, COX5A, ENSG00000268061, PTRHD1, AC068205.2, LINC01133, RHOA, MMADHC, MARCHF6-DT, AC242426.3, RAX2, AC024267.6, SNN, LARP1B,
AP000347.2, LINS1, MTF2, SMIM12, NARF-AS2, C2CD3, IDH1, ITCH, KIAA1191P2, RAMP2, PTENP1, TMED8, RNVU1-15, DPY19L3, MSI2, RN7SKP175, RN7SL655P, ENSG00000266473, AC104534.1, AL158055.1, GGT7, ZYX, ZFP36L2, ENSG00000267432, TRPA1,
PPP2R2B, FLT3LG, TSC22D1-AS1, PDGFA-DT, CSRP1-AS1, TCP1, GLUD1P3, MIR6813, GPR176, GPATCH2L, PLEKHA8P1, LINC01732, AL133230.1, EMC8, ATP5PD, TBC1D9, PLPPR5-AS1, LOC101927605, OPA1, GMCL1, ORAI2, AC108142.1, PLLP, ENSG00000254479, ZFPM1,
RNVU1-22, ENSG00000223721, ENSG00000174403, CAMK1, ENSG00000235189, MXD3, AP001437.1, DGKH, SLF1, WNK2, RAD17, CDIPTOSP, SUFU, MAU2, AL645608.2, STK17B, LINC02280, TMEM263-DT, ENSG00000279244, GPR108, PFAS, SLC4A8-AS1, GBA2, AC009133.2, TMEM80,
ZNF79, ENSG00000282682, MPLKIP, ZNF578, MIR6068, PDXDC2P-NPIPB14P, GPR143, NDST1, DUSP16, SLC45A3, TMEM25, PHC3, STX3, KLHL22, EME2, NDUFAF2, TNIP2, RARA, SIRAL2, UFD1-AS1, TEX30, BAMBI, GNGT1, CIBAR1-DT, ACSM5,
VLDLR, CRIM1-DT, CCT6B, ASB16-AS1, AGK, KCTD21-AS1, IGF2BP3, FOLR3P1, AP001267.1, DENND2C, VBP1, ZNF639, RXFP4, HDAC10, SAMD11, PIK3C2A, TAF6L, ENSG00000242756, COPS6, SLC7A7, ENSG00000186184, AGPS-DT, BICD1, FANCA, SPRY1,
PURG, AMDHD1, WNT9A, XTBD1, NSL1, KIF26A, TMEM266, TIMMDC1, ENSG00000282840, ZNF711, PDCD5, ENSG00000271499, AP001160.2, RPL18A, CDRT15P3, TRPT1, COA1, MIR22HG, CLTA, ZNF555, DNAL1, AC135178.4, DENND3-AS1, TMEM63C, CSAG1,
ORMDL2, MIR1470, MED24, RPL10, PRKACB, CDC27, ENSG00000254791, IGF1R, ZNF268, PIGR, ENSG00000277828, AAGAB, MMS22L, RALGAPA2, RIPOR3-AS1, APH1A, BICRA-AS2, KLHDC3, ENSG00000279840, SRD5A3-AS1, PHYKPL, BEAN1, FAM66B, CTDSP2, MEMO1P4,
CFAP298-TCP10L, AP1S2, KCNA7, LAPTM5, ROBO1, HOXB-AS4, KCTD15, LOC105373411, CBX1, CEP350, ENSG00000239556, LOC124904154, KMT2E, EGLN1, CDC42SE2, ZNF324, NOX4, FBXL7, CATSPER1, GRINA, NCOA7, TMEM268, TMEM129, SOS1, MADD,
EPS15L1, KCNIP2-AS1, CALR3, EGFLAM-AS4, FAM131C2P, HOXA6, LHB, NUTF2, PTPN6, HEATR5A-DT, LIN52, NBPF14, CTTNBP2, PFDN4, AXL, ZSCAN25, CMPK1, BAG3, ENSG00000239911, ATP2C1, PITRM1, ING2-DT, LINC01431, PACRG, PGAM1P5,
ZPR1, APOE, YEATS2, PAOX, FEM1A, G6PC3, KRAS, KPNB1, SOCS4, SUPV3L1, AC026202.3, PRR14, RNVU1-26, TUFM, RER1, SGO1, OTX1, NONO, TYRP1, ENSG00000258446, ATP10D, GLI4, C6orf52, ZNF341, RPLP2,
ALG6, AC063976.1, THG1L, FBLN7, ENSG00000269921, CPSF6, WDR24, GDPD1, RPL7P4, ADCY6, GMPS, ZNF229, C12orf75-AS1, TBX4, NCBP1, DBF4B, ERG, SPATA41, AC138393.3, LOC101928295, SEC23A, RNA5SP200, HMCN1, RASSF8-AS1, RGSL1,
KCNK7, LRRC3, SVIL, ENSG00000279414, TUBA1B, AL121992.2, AC105020.6, EIF2B4, SGF29, AC132872.1, KCTD1, DPF1, INTS2, WDR45B, ZBED6, ENSG00000226435, LRRC4C, AP001062.2, LOC105372710, FAM13A, CCNJ, ARMCX5-GPRASP2, PAQR3, OXSR1, TERB2,
SWT1, NAXD, LINC00174, RPS16, ENSG00000242814, FAUP4, AL034428.1, ZNF675, SMPDL3B, GAL3ST3, EML4, RASSF10, H2AX, FLJ33534, LOC102723701, ICE1, RASGRF1, UXT, NUP214, ANKRD31, VPS11, COPS3, TRIM44, ENSG00000221990, PLEKHM1,
SETBP1-DT, AC069148.1, UBQLN1-AS1, ENSG00000261553, ENSG00000237453, AC010463.2, RIOX1, P2RX7, XRCC5, ENSG00000226553, AP006333.1, GUF1, CAAP1, PGM2, TSTD2, EDA, TSPAN10, BCL7C, SNORD42B, HSPH1, TRIP10, THAP4, ENSG00000277602, ZMAT4, LINC01852,
LRRC8E, KTN1-AS1, CDKN2D, AL160313.1, ENSG00000260877, VRK1, GDF11, TENT5C, IGLV7-43, STXBP5-AS1, VPS33B, RNU6-1105P, FOXB1, SDC2, RNFT1, GPHN, MFF-DT, GATC, ST3GAL3, FKBP7, AP000894.3, ENSG00000236514, ZBTB43, CXCL1, KAZALD1-DT,
MYC, LINC00668, NLRX1, RNF32-DT, TMEM147-AS1, ARAF, TMEM234, DYNC1LI2-DT, INTS3, MSRA, CASP8, ENSG00000273432, CASP10, SNHG3, PHLDB1, NFASC, KLRG1, TRERF1, LMBRD1, GTF3C2, LCN12, TALDO1, AC011815.1, ZNF543, ENSG00000271474,
ENSG00000261349, SLC25A27, ENSG00000233639, LOC107985876, FXYD7, APOBEC3D, KCNJ3, MAGED2, MIR4706, WEE2-AS1, CMTM2, CCDC152, MMGT1, LINC01970, PBLD, ADA2, TIMM8A, ENSG00000251151, ENSG00000260714, WDR70, AL732314.6, C5orf58, MRPS22, RPUSD3, ENSG00000228015,
MIR4710, ENO4, CADM2, PTAR1, EIF2AK1, GAREM2, TMEM60, ZDHHC8, ZP1, CACNA1D, AC135279.4, OR8A1, PTK2, ENSG00000231827, NUFIP2, GAMT, PPP6R2, MORN1, MIR6090, ENSG00000250264, AC105020.1, PCDHB3, RNU6-541P, MATK, MEIS1,
PTPN23, PAG1, NFKBIZ, LINC02593, IL1B, ENSG00000235501, TVP23A, ENSG00000273472, FBXL8, IRF5, CHODL, SH2D3C, LOC101928450, KBTBD6-DT, AC133065.1, MAEA, COPZ2, PINX1, MFF, APOC4, INSIG1, PDPK1, MAMDC4, TTLL12, PCBP1-AS1,
NR6A1, CSTA, SPHK2, COQ10B, UST, FLJ38576, PATL1-DT, AC007250.1, NCCRP1, TOP3B, ZNF787, CHST10, CCN1, RPS10, ENSG00000238045, ZFX, ACOT13, VEZF1, ACTL8, BCAS4, ARHGAP1, ENSG00000267446, ENSG00000283196, AP001619.1, IL4I1,
LRWD1, SLC30A3, FGD1, AC004233.3, DHRS11, HK1, ENSG00000176700, SUV39H2, NT5C1A, ENDOV, ENSG00000256566, APOBEC3C, CCDC34, ENSG00000268364, SIDT2, TRIM35, ANKRD46, ANKRD16, SRP72, PACC1, SPRYD3, C12orf57, PIGX, AC026471.5, ENSG00000253695,
LZIC, STARD4, LINC01895, TMEM33, AC026691.1, TERF1, KLC3, KIF4A, ENSG00000253553, PLTP, ZNF311, RNU6-240P, ARTN, PTPRJ, LINC01275, GADD45G, LOC124904522, AC079305.3, C14orf39, BLTP1, ENSG00000267121, GPR146, KRT23, TIMM9, THPO,
TMEM184C, LINC02777, MDC1, AC079305.1, RGS12, CSPG5, ENSG00000180385, GORAB, ENSG00000262587, EFNA4-EFNA3, TRIP13, DSN1, ANKRD12, TMED2, ENSG00000230695, KLHL8, DCAF1, ZNF341-AS1, TRMT1L, PALM3, CARD19, UBE2L3, ZNF135, AC010595.1, LOC101929698,
FBF1, LINC01413, ETF1, RAB13, STUB1-DT, AC118553.1, PUS10, MAP7, MGST2, ZNF697, RALGPS1, MEMO1, TRMT2B, GINS3, CHD4, PHF10, KNL1, MIR4682, DYNLT2, KCNG3, SAXO4, SPOPL, GAS2, ATP1B3, CACNG1,
TPP2, NBAS, MIR378A, RN7SL561P, EPHA5-AS1, ENSG00000249774, MIR6077, RORA, STX17, ZMYM5, CEP192P1, DUSP14, ENKUR, CSPP1, ENSG00000224032, LINC01844, SPDL1, PABPC4, HENMT1, ENSG00000236269, GNG12-AS1, ATP6V1A, ENSG00000267036, WDSUB1, ARV1,
RPL26L1-AS1, LYPLAL1-DT, CD164, AL138767.1, RBM17, RNU6-826P, LINC00847, CST12P, NUP43, ENSG00000270412, BCL2, AC114956.3, LINGO1, ST6GALNAC3, KLF15, CALHM2, TSLP, CARMIL2, ENSG00000255182, HNRNPK, HSF1, TIMELESS, AL513314.1, IQSEC1, TYROBP,
HBG2, AK9, CLDND2, STAM2, TRIM7, TLCD2, PRSS41, ENSG00000279609, VIPAS39, CAMKMT, GTF2F2, THBD, CCNE1, ENSG00000264772, ZYG11A, LOC401442, EPHX1, HBS1L, CPM, PKP1, TMEM70, CSF1, FGF5, ENSG00000232725, CARS2,
ENSG00000268790, ENSG00000224093, CD72, ENSG00000279681, AP4S1, GXYLT1, TBC1D14, TNFAIP2, TIMM29, PCYT2, RBAK-RBAKDN, CAV1, DGCR5-1, HBM, RPIA, GOLGA4-AS1, FAM86HP, ZSWIM4, ENSG00000267952, THAP12, ZNF345, HDGF, AC008808.1, NUF2, ENSG00000233820,
ELF4, SCAND3, MRPL14, CEACAM16-AS1, ENSG00000259685, KIAA0513, ENSG00000226976, ENSG00000269516, PALLD, ZNF148, TTC32, AC106028.3, TFAP2B, SH2B1, KLHL21, ENSG00000231162, FSTL3, SCAND1, UBXN2B, CD19, CELF4, SLX4, ENSG00000267858, SMURF2, AC044849.1,
AZIN1, COL6A1, RDH11, DCAF17, APOLD1, CSAG4, PRR13, TM6SF1, BUD31, CFAP61, ENSG00000247735, ENSG00000226067, LINC02590, H2BC10, WAPL, ZNF786, GPATCH4, CFAP298, TRIM56, OGFOD2, ENSG00000233902, VHRT, VPS25, AC005828.5, HRK,
PPARA, RNVU1-6, AC011468.5, ENSG00000265428, ENSG00000254067, DBIL5P, AC010271.2, AVPR1B-DT, LINC01962, LYRM9, USP51, SLC6A12, ZNF84-DT, MPND, ENSG00000215418, ZNF343, AL590787.1, HECTD1, ENSG00000257355, LRRC40, ASH1L-AS1, HOMER2, ENSG00000255966, HMX2, ATP6AP1-DT,
TMTC4, STC2, NDUFB2-AS1, MMP17, SPON2, ENSG00000196593, ENSG00000267332, SHLD3, CNDP1, AKAP17A, ENSG00000272916, NT5DC3, PACSIN1, HOXC4, FBXO32, ENSG00000258504, HIF1A-AS3, ZCCHC7, SERINC1, OSGEPL1-AS1, NSUN5, BAZ1A, RNF34, ENSG00000258677, CDKN1B,
SLC25A23, GGACT, SMIM29, TSACC, ENSG00000264538, NRSN2, SCMH1-DT, RBAKDN, FTCDNL1, MOSPD3, VIRMA, CYTH3, SH2B2, RTTN, MIDEAS, FAM162A, ENSG00000234393, SYCE3, ST18, ENSG00000236876, TRIM37, TMA16, PSMA3, MPZL2, MEGF6,
RPL9, ABCG4, CHEK2P2, LOC105369885, ENSG00000250080, ICMT-DT, PXN-AS1, YWHAB, ADAM11, SOX6, RNU6-1237P, EDC3, FAM199X, THOC1, Z83851.2, RORA-AS1, PIWIL4, TMEM144, ENSG00000279809, CYP27A1, N4BP1, LOC124904642, NATD1, STARD13, FAR1,
ENSG00000215296, BEX4, AC083841.3, CKLF-CMTM1, AHCY, OGA, SLC9A7, CDK2AP2, ACBD7, PACSIN3, TPTE2-AS1, ENSG00000172014, STRN3, CLPTM1, PGA5, RMP64, ENSG00000260806, ENSG00000230400, ENSG00000263934, VARS1, PNRC2, TMEM232, AP001615.1, HIRIP3, BPIFB1,
ENSG00000227295, CLIP4, AREL1, RUMY4, SNAI3-AS1, ENSG00000246250, SRSF8, TMCO1, PAEPP1, TCAM1P, PCDHGB1, CCDC18, NLK, CCDC33, SSR3, AC120498.9, EID1, TRIM65, GNL2, ZNF321P, ENSG00000228348, TEN1-CDK3, SPCS2, ABHD18, ZNF226,
PPP1R12C, ABHD14A, BMI1, THNSL2, S100A1, SLC12A2-DT, SCAMP5, AL353708.3, VIM-AS1, PPP1R15B, ZNF546, LIN28B-AS1, H4C2, ZDHHC3, DEPDC5, C1orf56, MIR7153, PPP2CA, AC084036.1, PPIA, ENSG00000229947, LDLRAD3, AGL, RAB11A, HERC6,
ZNF580, MAP3K13, SLCO2B1, TDP2, EIF4G1, FAM111B, RASGRP3, ZNF556, DLAT, ENSG00000223473, ALKBH1, RN7SL505P, MIR9-3HG, LNC-LBCS, SCN9A, JAK1, MCCC1, MBD4, NKX2-5, CBLN1, RAD23A, KCTD5, C22orf23, CLSPN, IKZF5,
TSC22D2, MYO18B, C3orf38, ATG14, AQP10, EDARADD, YIPF6, EXOSC6, PMS1, RELCH, HTRA4, KIAA1191, MAP2K4, NAGLU, LINC01465, YIPF2, DYSF, CCNYL2, AFF1, FAM76B, CITED4, ENSG00000236869, SNORD48, NRROS, AL844908.2,
UNC93B1, ENSG00000232504, TNNT1, SCAMP1-AS1, INO80D, TST, DYNLT1, ZXDC, ENSG00000225851, EEF1G, OIP5-AS1, BCL9, PFDN2, STMN1, G3BP2, KLHL29, MZT1, THBS4, TCF19, DIXDC1, DENND2A, HEPACAM2, GPR3, SF3B6, PDE6G,
C19orf53, AC074032.1, ST8SIA6-AS1, ENSG00000259788, TPPP, ENSG00000269954, ZNF44, KCNE3, ENSG00000243686, CLMB, DDX27, ENSG00000260285, ENSG00000253319, INTS14, HOXA3, MANF, PSMC5, AL034548.1, DIMT1, SDCCAG8, SIX1, TLE6, SOBP, ENSG00000246334, PBDC1,
ZNF585B, PLA2G4F, SNORA48, CYP1B1, CCT4, SNORD46, MBNL1, MKRN3, PRIMPOL, IFT22, EOMES, CTTN, KAT2B, ENSG00000231102, SDHAP3, AP001062.3, PROSER2, RFWD3, ATP7B, H2AZ2-DT, ZNF843, ADHFE1, TMEM260, SAP130, PTPA,
MIR7155, WNT3, PPP1R18, ENSG00000257611, AP001476.3, CTDSPL2, APOBEC3F, DLG4, TCF20, MIF4GD, TRIM68, GNA11, DKK1, HSPE1, DYNC2I1, RBMX, GTF2IRD2, ENSG00000264920, ZNF461, NDUFA3, ZNF641, SLC66A3, SIGLEC6, TSLIG3C, HOXA9,
HDGFL2, RIMKLB, SLC66A2, IRS1, HLA-B, ENSG00000228407, TNFRSF19, ENSG00000227028, ENSG00000239455, GSK3B-DT, DYRK1A, EPB41, CR559946.1, AC123595.2, YARS2, ENSG00000228175, LAMB1, ANKRD40, HDHD5-AS1, SLC39A13, FRG1HP, ATP6V0A1, ENSG00000249986, PDHB, SUGT1P3,
MDFIC, AC239803.1, TMC5, KDM7A-DT, INAVA, TECTB, NUDT16L1, RNF183, DNAJC14, AC005537.1, CDK11B, CCDC85C, SMOC1, LINC00863, RNF103, MINDY3, ROCK1, NCOR1, MCM10, WNT10B, AC025262.1, LINC02356, SERAC1, MIR4664, ANKRD45,
VCP, ARMC6, FAM149B1, RAMAC, BAIAP3, HEXIM1, SMC3, WDFY4, NSD1, ENSG00000233109, C10orf88B, AKAP3, ENSG00000280247, CBX3P2, AC010735.2, ZNF417, CAPZA2, ENSG00000262633, SLC1A3, APPL2, Z99774.1, KLC2, ZFAND1, VPS26C, AMIGO1,
HADHB, PIK3AP1, REPS2, ENSG00000282870, AGFG2, CYC1, FAM174A, DDIAS, ATOH8, PPP2CB, FOXN3, ENSG00000234678, HACL2, VAX2, VEGFA, SGCE, SNORD58B, CD27-AS1, TMEM116, AC244517.9, UBE2Q2P2, AL358472.4, PATL2, MAGEB2, ZNF823,
AC231533.1, FNDC11, UBE2V2, LRRN4, SLC25A25, ENSG00000254348, PPFIA4, ADGRE2, FLYWCH2, TOMM34, ENSG00000280032, IPO9-AS1, ZNF518A, SMAD7, SMCHD1, CSTF3, AC078846.1, SLTM, SPATA31E1, CFAP73, TNFRSF10A, GNPNAT1, ARHGDIA, TBC1D22A, AIRIM,
ENSG00000251273, FERMT1, TNS4, DGKE, KLK10, XBP1, CCNB1, AP4E1, HEG1, WDR11-DT, KYAT1, MGAT3, ITGB4, GAL3ST4, B4GALT2, CFAP68, TGOLN2, AL592295.4, SLC6A12-AS1, BTG3, ENSG00000237716, SLC15A3, ST14, NOL12, FGD5,
RGPD8, SYK, ENSG00000253963, MAPK9-DT, NACA3P, RNU6-92P, LINC01988, ENSG00000265008, ENSG00000249116, FEM1C, LRBA, CTCF, CYB5R4, IZUMO4, GRAMD1C, TRAK2, ENSG00000259405, FYB2, TBKBP1, VPS18, MYO1B, AL583856.2, MICU3, AHSA1, KIF9,
DPP9, RAG1, RFX3, SSH1, DNAJC5, AC026785.3, EEF1AKMT2, MCOLN3, SPHK1, G6PD, PDXP-DT, CCDC82, CRY1, MIR181A2HG, INPP5K, ADGRL1-AS1, MR1, PANK4, XPOTP1, PRUNE1, ALG12, BOP1, ZNF512B, LRRFIP2, AHCYL2,
RPS5, N4BP2L1, FLVCR1, LINC02476, GREB1, PTPRG, PANK1-AS1, CHML, GABPB1, ENSG00000151327, FBXO7, LRRC63, BCL11B, DNAJB4, ENSG00000230913, DNAH17, ENSG00000225979, AC022098.2, TRIM16L, MIR3922, BCAS3, SNX30-DT, ENSG00000237758, S100A11, PCSK7,
MMP11, CYP51A1-AS1, PSENEN, TTC38, TTC12, SETD3, NASP, SLC30A2, ENSG00000278822, FBXO17, MDK, C16orf90, RMDN3, CYB561, MIR3193, MIR596, LRCH4, MRPL57, GALNS, LDB1, FKBP15, ABCA7, CPSF4, PRXL2A, ENSG00000230021,
GDI1, PMVK, AC005786.2, MANEA, AC105137.2, UTRN, DUSP28, MOGAT2, RASA2, IER5, YIPF4, ELF5, MIR6740, PCDHB2, COPS4, ZFAND2A, MORN2, MTARC1, MIR210, AC244453.2, SYNJ1, AC011466.1, ARCN1, MED22, TNPO3,
COL6A2, RBPMS, ENSG00000224570, ATP6V1H, LINC00494, TMEM82, TRIR, FUT4, DHX32, LINC00491, RNU6-377P, ABHD15, ENSG00000237004, MED30, ADORA1, USP36, KLF6, AC009097.4, THAP10, SLC27A1, CPLX2, DPY19L2P3, BCKDHA, BMPR1B, STIL,
ZNF48, FXYD3, KTN1, TULP4, NR3C1, MEGF9, SLC7A6OS, DNAJC28, ASCC3, CRIP2, NUDT17, TTF2, ENSG00000272677, FBXW5, PODNL1, AC025287.2, ENSG00000248740, DBNL, TMEM220, GGN, ZNF516-AS1, WASHC2FP, APOL2, ENSG00000225741, WDHD1,
SENP7, FLYWCH1-AS1, ENSG00000235058, MIR634, AMMECR1L, TTC31, SNRPD3, ZNF142, CRLS1, SLC25A32, RCN3, AC131235.3, SNW1, PSCA, POU2F2, PC, TACC3, TTC7B, MRPL48, TMEM123, AL353803.4, FNTB, CCDC127, MRGPRF, AC009812.1,
ENSG00000275294, PIK3CD-AS2, P2RX6, DALRD3, GPCPD1, B4GALNT1, NEK3, FAM86B1, MAP3K11, ENSG00000272410, DDX31, LPCAT3, GLB1L, RHOT1, SV2C, SEMA3B, MGRN1, TRAPPC6B, SUSD2, DNAJB5-DT, DCTN6-DT, CALB1, PPP2R1A, ZNF701, PRKCQ-AS1,
ENSG00000283403, RYK, RIN1, KPNB1-DT, ENSG00000245526, SAR1B, TTLL3, EPCIP-AS1, PMPCB, EPCAM, AC211433.2, ZNF256, RAB12, PIAS1, PPP1R21, TEAD2, MCM3AP, STAM-DT, TRAPPC11, ENSG00000280138, RCN2, CAPN10, PIBF1, HARS1, AC020765.2,
MORF4L1, ENSG00000214439, SLC35F5, PLBD1, RBM14, DPH5-DT, TUBA3C, SNAPC3, GTF2IRD2B, HMG20A, CENPK, WDR1, OSGEPL1, RAB11FIP2, LRRC8D, M6PR, EDEM3, USP6NL, COL18A1, GGA2, SEC24A, FANCB, RPS23, SAMM50, FKBP3,
DNAH8, GPR35, CEPT1, MUS81, ENSG00000189145, AKT3, STX5-DT, GALE, ZBED1, GARIN5A, FAM229B, H2BC14, RNASEH2A, NUP93-DT, IGLV3-7, ZEB2-AS1, COPG2, DNMT3B, FDXR, LOC105371597, LRATD1, MYL5, BLZF1, ZNF213-AS1, NKAPP1,
GTF2IP1, NKAP, PPP3CA-DT, SNRPG, TUSC2, ZC3H7A, FMNL3, PDHA1, TSPAN18, WDR47, MCRIP2, ENSG00000180105, ENSG00000248415, WNT11, ZFYVE19, TBCEL, TPR, ZNF746, PLEKHJ1, H4C6, PTGR1, KRT80, TPRA1, ENSG00000275468, HARBI1,
WNK4, MRPL42, MIR138-2, ENSG00000239569, TRGV7, UBE2W, MTF1, GALT, C20orf96, BSN-DT, GNB1, ZNRF1, ATP5F1D, MYO15B, WARS2, ADARB2, ENSG00000227589, ENSG00000259577, RPS21-DT, MAP4K1-AS1, LRRN4CL, GIT2, ENSG00000261884, AL008635.1, AKAP2,
STMN3, REEP3, DSCC1, THBS1, HAND2-AS1, LINC00612, AC010654.1, PEA15, SLC6A9, EME1, BCL2L13, WDR37, IP6K2, APC2, DDHD2, AL355472.2, MIR4536-1, AP000769.2, RIPOR1, IDE, GLI3, RPL7A, ACOX3, ZNF488, REPS1,
TUBG1, ACBD3, DUSP1, ENSG00000270775, RETREG1, ATRX, RNF10, HOXA10, WHSC1L2P, DIABLO, ENSG00000222744, CCNG2, CNIH2, CAMK1D, R3HDM1, SLC39A9, CXCL14, ENSG00000263366, METAP1D, ENSG00000258010, MICB, SMYD3, PEBP4, PDIA3, TFAM,
MTMR9, PRMT6, RPSAP10, SNX14, ACP5, ARL6IP6, MCRS1, ZNF385C, GPC1-AS1, MST1, WSCD2, SLC9A1, ZNF624, UQCRFS1-DT, GALNT7, TAPT1-AS1, ENSG00000269961, KHDC1, PRAME, IQCN, ENSG00000233915, ENSG00000233962, CHD9NB, COL6A4P1, MTMR12,
ENSG00000254010, CDPF1, NACA, MRPL13, ABHD11, ENSG00000279443, PLS3, MANBA, ZNF99, IL18, CCT8, WAS, ENSG00000255257, GRB10, ENSG00000271991, MOAP1, RTEL1-TNFRSF6B, CDCA3, MED14, AC010163.1, TRIB1, ASB11, RSPH3, ZNF512, AC099314.1,
LYPD4, ENSG00000225173, MCM4, HOXB6, ZNF420, KIAA2013, PRR3, YTHDC1, NOP56, PCF11, AC048341.2, ZNF485, AC096649.1, CLCNKB, PSD4, CDC37, ACADS, NOD1, USP9X, F11-AS1, HTRA2, AC243571.2, ALG1, NGF, PAWR,
MALT1, AC026458.2, INKA1, POLR2J2, FKBP1A, RIMOC1, SLC30A6, ENSG00000269755, GRAMD1A, PCAT7, ZNF613, B4GALT4, FOXO3, PHB1, SLC6A3, KPTN, TRPC6, CCDC167, JPT1, CYP3A51P, GNAO1-DT, LINC01482, XRCC3, ERMAP, SPATA24,
CTBP2, EFCAB5, LPCAT2, SLC35B2, FANCG, SKIL, ENSG00000227398, ASTN2, UBE2F-SCLY, CCDC121, ENSG00000268750, ENSG00000248238, PPIG, PAQR4, VGF, COX8A, ENSG00000232352, DMRTA2, AC134349.1, MBLAC2, EXOC5, ENHO, MTFR1L, FBXO30, ENSG00000273331,
MPHOSPH10, ARID3B, PAX8, CARHSP1, FZD6, APC, CAPN11, MTHFS, CEP89, ITIH6, NPAP1P6, ZNF169, KAZALD1, UQCRQ, HS2ST1, CTNS, MIR4659A, SLC10A6, MANSC1, PRR15, CDKL2, VMO1, LAMTOR5-AS1, APOBEC3B, AL591845.1,
RNU6-7, ENSG00000281501, ZNF334, ENPP1, DPM3, WDR59, STUM, ZSWIM8-AS1, CLHC1, CPSF2, AL645941.1, GSN-AS1, AP5B1, DISP2, AC116348.3, RNF220, IL6R, ENSG00000243538, ENSG00000215905, FTSJ1, LOC124904715, MRPL22, HOXC9, BABAM2, ZNF136,
SNRNP48, ENSG00000266227, AC125494.1, NUTM1, LINC00886, FBL, SNORA16A, ABO, ENSG00000246560, SNX24, RNU7-195P, ENSG00000186152, KATNAL2, ASB6, LEMD3, AC010487.3, FER1L6-AS2, BANP, ZNF250, CSTF2, TMEM230, ZBTB47, LOC115308161, ENSG00000269504, ENSG00000232065,
ACLY, CDNF, SMG1P5, PRICKLE3, EIF1B, ST20, LOC105379327, NUP210, MIR3691, HOXD9, NDUFA8, FBXO8, LMNB2, TMEM14B, ENSG00000282827, LOC107987142, COQ5, TMEM161B-DT, TM7SF2, ENSG00000282988, ENSG00000223559, ENSG00000273297, ENSG00000250938, IBA57, H2AC4,
ENSG00000219273, DENND2B, TRMT10A, AC009118.2, PROKR1, RLN3, EXO1, NCR1, FAM89A, CHID1, TGM2, ALX3, CDC25A, ASAH1, SLC39A1, CHRND, RPL21P2, VGLL4, UROD, AC005229.4, ISCU, ENSG00000259529, ENSG00000250299, ACTR3B, ENSG00000232600,
PJVK, MAGED1, NCKAP1L, DNM1, PET100, CIP2A, CDC37L1-DT, SLC48A1, ENSG00000272888, DDX17, AP001107.5, SERTAD3, PTCD3, ENSG00000224358, TNK1, NYAP1, MIR4292, AL020996.1, AP003555.2, MACROH2A2, NAXE, ORAI1, PRELID3B, ZNF875, MIF,
ACAD8, ARF5, PPM1L, SLC68A1, DAP-DT, PNPT1, CCDC74B, RPL26, HINT2, AGRP, ID2-AS1, CRTC3, IRF2BP2, HIP1R, PGGHG, ZNF100, ZC3H4, SMC2, ISY1, TMPO, EHD2, ENSG00000270982, SMIM47, DMKN, CD74,
NEXN, POR, TUBB6, DAGLB, MORN3, CA5B, AP001107.3, OCA2, ODC1, TAF13, HEXD, LIN28B, LINC01356, ENSG00000270332, SCNN1B, RBM18, CLP1, MGME1, IRF3, LOC105372753, LYSMD3, LAT, GLE1, CPEB4, HLA-C,
ENSG00000279767, RPL35, GNB2, RRM2B, CNTD1, TSN, IL12B, GMDS, ADRA2C, MIMT1, KCNH4, ENSG00000257488, AC007114.2, STK26, TMUB1, ENSG00000276116, HOXA4, RPS24P17, ITGA2B, SEC24C, CADM1, MANEAL, AKTIP, ABLIM2, AC110769.2,
INO80, RAB5IF, LNCTAM34A, GIN1, NRG2, ENSG00000267147, FEN1, PRDX3, CES4A, EDRF1, ENSG00000213160, C19orf12, TSPAN17, LINC02950, ENSG00000270604, ENSG00000270705, ENSG00000214826, TTLL1, GAS6-DT, ZC2HC1A, ENSG00000267751, KLK2, AC008543.5, SMIM10L1, AC090099.1,
POMT1, FAM222B, ELL2, USP35, ENSG00000271063, ZNF749, ZFPM2, ENSG00000202360, C8orf58, ZBTB7A, AL118522.1, STX1A, FGF22, IGSF9, PLD1, MOB2, ENSG00000235181, CNOT4P1, PTGIR, YAP1-DT, TWSG1, MVD, SCYL3, NAT1, SH2D6,
ATM, KANTR, ENSG00000260233, PRPF18, LOC100421009, ABT1, LINC02166, ZNF773, CCDC144NL, PDE8B, AC004637.1, AD000671.3, LOC102724159, CDK20, AL031768.1, POLR3D, BX005266.1, ENSG00000276784, DSG2, RRAS, MIR4492, MICALL2, PHC2, NOG, ENSG00000215158,
AC051619.4, ZNF844, SLC25A5-AS1, MIR203B, TRHDE, FSTL1, RNA5SP372, ACAA2, ACAT1, GLRX5, IQGAP2, ENSG00000267022, ELL3, ATG10, DDX19B, TRIQK, MIS12, APTX, IFT20, RNU6-1197P, MTHFD2, NOB1, RMI2, NPC1L1, PARP2,
ENSG00000258754, NELFE, TAF1A-AS1, SLC25A38, MIR4512, TRAPPC3, PHF13, FAM90A1, NAB2, RPS4XP16, ABCF2, ZNF723, MIR3680-1, ZNF891, MBNL3, GAB3, ENSG00000280323, IPPK, ARID2, CD63-AS1, ARRDC2, CWC25, KDM3A, ATP6V0D1-DT, TUBD1,
CSGALNACT1, POMP, ZNF329, TTC27, SAXO2, ANKRD13C, MIR548D1, MYEOV, PGBD2, IFT80, CACNA2D2, ENSG00000283138, USP54, RBM4B, ENSG00000280367, BRF2, ENSG00000227946, ZNF830, ZCRB1, ZNF702P, PDPR, SNRPE, AL158151.3, ZBTB44-DT, GNE,
CTHRC1, TMPRSS4, ENSG00000196605, ATP6V1D, RNU2-11P, AL157888.1, BCRP8, LMF1, MARCHF2, MTA3, SAFB, IGLVI-63, SAP18, TMEM62, SPN, HSPA1L, AGAP3, POLR2J2-UPK3BL1, COG8, TIMM17A, SIGLECL1, METRNL, TRIM67-AS1, PPCS, PNPLA2,
ANAPC7, AXIN1, GSTO3P, DHX36, TRIOBP, C1QTNF12, KIAA0825, TEX9, LOC101927687, FLJ40194, VWDE, STX10, DYNLL2-DT, TGIF2, ENSG00000257252, PCSK5, LENG1, SLC36A1, EIF5B, AL355490.2, CFAP58, NUBP1, RNU6ATAC, DPF2, ENSG00000229738,
PRSS8, MTPAP, PFKFB3, RAB26, METTL6, ENSG00000231188, DAB2, EEF2K, AC079949.2, LOC105372321, COASY, ENSG00000279814, UPRT, CENPE, LINC01359, ASH2L, ENSG00000206549, ENSG00000233751, C1orf167, RABGAP1, LOC124904634, FXN, MIR2113HG, SNORD2, POMGNT2,
ANKRD28, ENSG00000258072, INTS11, ENSG00000222174, TRAF2, ERI2, HOXA1, FST, ENSG00000251535, WWOX, RN7SL1, NALT1, TMEM163, TXNRD3, ARHGEF2, AIMP1, TCF12, AL022313.4, POLD2, RNF138, ENSG00000261071, AL691482.3, AC087752.3, GLS2, SPR,
DNM3, SERINC3, DMRTA1, C5orf15, IL12A-AS1, RMDN2, RWDD2A, SLC38A10, FAM86FP, ZNFX1, HERPUD2, ENSG00000268173, PDE4C, SLC9B2, AC104964.3, L3MBTL2, VAV1, TRABD, MTR, EIF5AP2, MIR6080, ENSG00000225938, RPS8, KRI1, CPEB1,
TPMT, TNPO1, RAB18, NOL10, RNU6-951P, ENSG00000211683, ABCB10P4, ENSG00000278957, ZNF595, WDR36, ZNF674-AS1, SLC41A1, STIM1-AS1, HAVCR2, P3R3URF-PIK3R3, LMNA, AC120024.1, ARHGEF33, SEPTIN10, KIF14, NXF1, TMCO4, KCTD21, ZNF835, CETN3-AS1,
TRAM1L1, AC015849.4, TOMM7, DCP1B, SARDH, DLG5, ENSG00000261575, HHIP, FBXL22, POLA1, SNORA71A, RBM45, AL645608.1, ENSG00000271711, CCDC27, DENND2D, DCTN6, LINC02987, NXNL1, FYRD1, PCOLCE2, RNU6-1167P, CCNC, PPIC, MRPS11,
MAGI2-AS3, MEI1, GPS2, WDR83, RNF157, CFL2, PIGG, COX6C, AL162274.1, AC006299.1, AP000894.4, ENSG00000224786, KATNBL1, DENND3, LOC105379109, SMARCD1, ENSG00000271150, MEGF10, COA8, PTDSS1, EMD, TRAM2, MIR4252, RUBCNL, LOC124906002,
ENSG00000260000, JAG1, CTTNBP2NL, ZNF781, SEMA4B, ENSG00000243501, CAPRIN2, PA2G4, ENSG00000273269, HMGA1, ENSG00000279673, HIF3A, SCN1B, ENSG00000259774, EIF2S1, AC073896.4, ENSG00000256500, NUP62, CARMIL3, ENSG00000255679, A2M-AS1, KMT5A, NEBL, PHKB, SFXN4,
ENSG00000203709, NSD2, ENSG00000236816, PCMTD2, PDS5A, ACCS, PDE7B, PRKCE, CRK, EXOSC5, PIGK, SHB, PSPC1, AC138512.1, XYLT2, OCIAD2, C12orf43, C7orf25, ETV5, MXRA7, ENSG00000235079, CRTC1, CHRNB4, MPDZ, HCP5B,
AOPEP, LINC02610, CALM3, LEO1, CLK1, CCSAP, DCDC1, TP53TG1, NDUFS5, ENG, HIF1AN, Z97652.1, GRPEL2, STIMATE-MUSTN1, TMEM14B-DT, IL17RA, LOXL2, TPGS2, ZFP62, HIPK1, TFRC, SH3BP5L, BICRA, CENPC, FUCA1,
ENSG00000259066, NDE1, NUP153, CD99, CELF6, UBE2D3, THEM6, CYTH1, CDK5RAP2, SARAF, SPPL2A, RPP25L, SPATA7, ENSG00000228404, CKMT2-AS1, DNAAF4-CCPG1, PON2, GLIPR2, WDR54, ECM1, TSEN15, ENSG00000281273, PLA2G12A, SRRT, HAUS5,
DHX15, CTSL, TOX, RSBN1, IVNS1ABP, AGPAT3, ATOSB, MRTFB, CFAP97, SAP30L, RPL21P53, P2RY6, ENSG00000260352, FASTKD2, EWSAT1, UMPS, SELPLG, GCLM, APOL1, SACM1L, LARS1, MIR648, NRP2, SRP9, ONECUT1
